Relations of Homo sapiens HMBS in MSigDB transcription factor motif sets, through Pathway Commons

HMBS has its expression controlled by E2F1; E4F1; FOXO4; GATA1; GATA3; SP1.